# bestrophinopathy

Organism: Homo sapiens
Source: Rat Genome Database disease ontology annotations
Evidence codes: IAGP association of genotype and phenotype; ISS sequence or structural similarity

A macular degeneration that is characterized by central vision loss, an absent electrooculogram light rise and a reduced electroretinogram, has material basis in autosomal recessive inheritance of homozygous or compound heterozygous mutation in the BEST1 gene on chromosome 11q12.

Genes annotated directly (2):
- BEST1 (bestrophin 1): IAGP from ClinVar; IAGP from OMIM; IAGP from ClinVar PMID:10798642; 7 more
- PRPH2 (peripherin 2): IAGP from ClinVar PMID:11139241

Identifier: DOID:0050662
Synonyms: ARB; autosomal recessive bestrophinopathy
Parent terms: is a macular degeneration; is a retinal disease; is a Hereditary Eye Diseases
